# increased transcription

Organism: Schizosaccharomyces pombe
Source: PomBase single-locus phenotype annotations

A cellular process phenotype in which transcription occurs to a greater extent than normal. All genes, or a specific subset of genes, may be affected.

Genes whose perturbation gives this phenotype (2):
- hsf1 (DNA-binding transcription factor Hsf1): hsf1+ (wild_type, Overexpression, quantitative PCR) PMID:33386485
- pub1 (HECT-type ubiquitin-protein ligase E3 Pub1): pub1delta (deletion, cell growth assay) PMID:24454826

Further genes annotated to more specific terms (151):
swd3, frp1, thi1, poz1, git7, rpb1, tel2, mit1, set1, tti1, nc-tgp1, rrp6, ste11, taz1, slm9, cyr1, csn2, rad24, res1, clr5, yox1, cig2, sco1, tup11, aps1,
arv1, abo1, git3, qcr6, sad1, ddb1, nrm1, hrp3, rad51, exo70, did4, yhb1, rrn7, atf1, ccr4, spt5, sdc1, atp18, lem2, htb1, pkd2, tor1, set2, tti2, bub1,
ras1, lac1, clr4, csi1, dot2, tup12, clr1, pek1, csn1, hhp2, rad25, ste20, cox19, sir2, adg3, str1, sst4, pcr1, hst4, spt6, tda3, dbl2, pyp1, bag101, pmc1,
vps20, cph1, hip1, agn1, pob3, dsh1, pof8, rap1, clr6, sgf73, exo2, fft3, lkh1, seb1, sol1, pmr1, fmd2, asf1, git5, coa5, cmk1, rad52, shd1, cay1, clr3,
ccq1, vps32, tor2, swd1, res2, gpa1, abc3, mam2, asp1, sgo2, tfx1, vps25, nur1, spf1, qcr9, cdt2, qcr2, mbx1, swi6, spt16, lsd1, dis2, trz2, gad8, cox4,
vps36, rip1, git1, swd2, pof3, pka1, tsn1, ryh1, cdk9, gpa2, hrp1, gpd3, ash2, trx2, cox6, map3, pdc2, ckb1, cox8, uge1, trp1322, cyc3, mus81, hsp90, prz1,
bqt4

Identifier: FYPO:0002875
Parent terms: is a abnormal transcription; is a increased gene expression
Child terms with annotated genes: increased transcription during vegetative growth (111); increased transcription during glucose starvation (4); increased transcription during nitrogen starvation (2); increased subtelomeric heterochromatin RNA level (43); increased transcription at telomere during G0 (1)
